Congenital laryngeal stridor
Homo sapiens, Human Phenotype Ontology gene annotations

Identifier: HP:0004886
Parent terms: is a Inspiratory stridor

Genes with this phenotype in their diseases (8):
- PLP1 (proteolipid protein 1): Pelizaeus-Merzbacher spectrum disorder (OMIM:312080, occasional)
- VRK1 (VRK serine/threonine kinase 1): Pontocerebellar hypoplasia type 1 (ORPHA:2254, occasional)
- EXOSC3 (exosome component 3): Pontocerebellar hypoplasia type 1 (ORPHA:2254, occasional)
- AGTPBP1 (ATP/GTP binding carboxypeptidase 1): Pontocerebellar hypoplasia type 1 (ORPHA:2254, occasional)
- SLC25A46 (solute carrier family 25 member 46): Pontocerebellar hypoplasia type 1 (ORPHA:2254, occasional)
- EXOSC9 (exosome component 9): Pontocerebellar hypoplasia type 1 (ORPHA:2254, occasional)
- EXOSC8 (exosome component 8): Pontocerebellar hypoplasia type 1 (ORPHA:2254, occasional)
- NFASC (neurofascin): neurodevelopmental disorder with central and peripheral motor dysfunction (OMIM:618356, 1/1)
